# protein-containing complex assembly

Organism: Bos taurus
Source: Gene Ontology annotations
Aspect: biological process
Further genes annotated only to more specific terms: 848
Evidence codes: IEA electronic annotation; ISS sequence or structural similarity

The aggregation, arrangement and bonding together of a set of macromolecules to form a protein-containing complex.

Genes annotated directly (4):
- DMTN (dematin actin binding protein): involved in, ISS; IEA
- HES1 (hes family bHLH transcription factor 1): involved in, IEA; ISS
- PPID (peptidylprolyl isomerase D): involved in, ISS; IEA
- SLC2A1 (solute carrier family 2 member 1): involved in, ISS; IEA

Genes annotated directly: involved in, IEA (29):
- ZW10 (zw10 kinetochore protein)
- F6QSX2
- AXIN1 (axin 1)
- NEMF (nuclear export mediator factor)
- FGG (fibrinogen gamma chain)
- USP25 (ubiquitin specific peptidase 25)
- DRC1 (dynein regulatory complex subunit 1)
- DHX9 (DExH-box helicase 9)
- DLG4 (discs large MAGUK scaffold protein 4)
- MITF (melanocyte inducing transcription factor)
- TAPBP (TAP binding protein)
- LAMC1 (laminin subunit gamma 1)
- RIMS1 (regulating synaptic membrane exocytosis 1)
- AIMP2 (aminoacyl tRNA synthetase complex interacting multifunctional protein 2)
- SSBP3 (single stranded DNA binding protein 3)
- LLGL1 (LLGL scribble cell polarity complex component 1)
- TRAF2 (TNF receptor associated factor 2)
- NCKAP1L (NCK associated protein 1 like)
- KMT2A (lysine methyltransferase 2A)
- CD247 (CD247 molecule)
- ADD2 (adducin 2)
- SOX9 (SRY-box transcription factor 9)
- MDM2 (MDM2 proto-oncogene)
- ATPAF1 (ATP synthase mitochondrial F1 complex assembly factor 1)
- FREY1 (Frey regulator of sperm-oocyte fusion 1)
- USH1C (USH1 protein network component harmonin)
- GEMIN2 (gem nuclear organelle associated protein 2)
- YAP1 (Yes1 associated transcriptional regulator)
- PML (PML nuclear body scaffold)

Genes annotated directly: involved in, ISS (4):
CAPN3, DNAJB12, DNAJB14, HSF1

Identifier: GO:0065003
Synonyms: cellular protein complex assembly
Parent terms: is a cellular component assembly; is a protein-containing complex organization
Child terms with annotated genes: septin ring assembly (1); MHC protein complex assembly (14); peptide antigen assembly with MHC protein complex (14); SRP-dependent cotranslational protein targeting to membrane, signal sequence recognition (34); tubulin complex assembly (7); signal complex assembly (2); NADH dehydrogenase complex assembly (36); SCF complex assembly (2); COP9 signalosome assembly (3); synaptic vesicle priming (7); cytochrome complex assembly (41); protein-RNA complex assembly (155); myosin filament assembly (1); mitochondrial respiratory chain complex assembly (90); integrin activation (6); respiratory chain complex II assembly (3); SNARE complex assembly (9); TCR signalosome assembly (1); proteasome assembly (12); pore complex assembly (14); COPII vesicle coat assembly (11); clathrin coat assembly (15); chaperone-mediated protein complex assembly (15); protein polymerization (54); protein complex oligomerization (195); kinetochore assembly (31); radial spoke assembly (1); protein-DNA complex assembly (120); protein-lipid complex assembly (13); proton-transporting two-sector ATPase complex assembly (14); mitochondrial outer membrane translocase complex assembly (1); axonemal dynein complex assembly (32); death-inducing signaling complex assembly (1); podosome assembly (2); DNA repair complex assembly (4); ripoptosome assembly (2); canonical inflammasome complex assembly (3); AIM2 inflammasome complex assembly (1); non-canonical inflammasome complex assembly (1); heterotrimeric G-protein complex assembly (1); beta-catenin destruction complex assembly (1); Wnt signalosome assembly (1); eukaryotic translation initiation factor 2 complex assembly (1); TORC1 complex assembly (2); RNA polymerase I assembly (1); RNA polymerase II core complex assembly (2); RNA polymerase III assembly (1)
